# tension

Organism: Homo sapiens
Source: Harmonizome dataset GeneRIF Biological Term Annotations
Set type: biological term
Association: gene-biological term associations from literature-supported statements describing functions of genes
Measurement: association by literature curation

Genes (94):
- ABCB1 (ATP binding cassette subfamily B member 1)
- ABCG2 (ATP binding cassette subfamily G member 2 (JR blood group))
- ACO1 (aconitase 1)
- ACTA2 (actin alpha 2, smooth muscle)
- ASB10 (ankyrin repeat and SOCS box containing 10)
- AURKB (aurora kinase B)
- CA9 (carbonic anhydrase 9)
- CAV1 (caveolin 1)
- CAV2 (caveolin 2)
- CAVIN1 (caveolae associated protein 1)
- CCN2 (cellular communication network factor 2)
- CD151 (CD151 molecule (Raph blood group))
- CDH5 (cadherin 5)
- CDKN1A (cyclin dependent kinase inhibitor 1A)
- CTSB (cathepsin B)
- CTSL (cathepsin L)
- CYBA (cytochrome b-245 alpha chain)
- DLGAP5 (DLG associated protein 5)
- DMBT1 (deleted in malignant brain tumors 1)
- EDNRA (endothelin receptor type A)
- EFNB2 (ephrin B2)
- ELOVL5 (ELOVL fatty acid elongase 5)
- ERCC6L (ERCC excision repair 6 like DNA helicase)
- ERO1A (endoplasmic reticulum oxidoreductase 1 alpha)
- EZR (ezrin)
- F11R (F11 receptor)
- FLNA (filamin A)
- HIF1A (hypoxia inducible factor 1 subunit alpha)
- HLA-DQB1 (major histocompatibility complex, class II, DQ beta 1)
- HLA-DRB1 (major histocompatibility complex, class II, DR beta 1)
- IDO1 (indoleamine 2,3-dioxygenase 1)
- IGF1 (insulin like growth factor 1)
- IL1A (interleukin 1 alpha)
- IL1B (interleukin 1 beta)
- IREB2 (iron responsive element binding protein 2)
- ITGA1 (integrin subunit alpha 1)
- ITGA3 (integrin subunit alpha 3)
- ITGAV (integrin subunit alpha V)
- ITGB1 (integrin subunit beta 1)
- JUN (Jun proto-oncogene, AP-1 transcription factor subunit)
- LCN1 (lipocalin 1)
- LOXL1 (lysyl oxidase like 1)
- LTBP2 (latent transforming growth factor beta binding protein 2)
- MAOA (monoamine oxidase A)
- MAPK14 (mitogen-activated protein kinase 14)
- MB (myoglobin)
- MET (MET proto-oncogene, receptor tyrosine kinase)
- MTHFR (methylenetetrahydrofolate reductase)
- MYH10 (myosin heavy chain 10)
- MYH14 (myosin heavy chain 14)
- MYH7 (myosin heavy chain 7)
- MYH9 (myosin heavy chain 9)
- MYO1A (myosin IA)
- MYO1B (myosin IB)
- MYO1C (myosin IC)
- MYO7A (myosin VIIA)
- MYOC (myocilin)
- NFAT5 (nuclear factor of activated T cells 5)
- NOS3 (nitric oxide synthase 3)
- NPPB (natriuretic peptide B)
- OPA1 (OPA1 mitochondrial dynamin like GTPase)
- OPTN (optineurin)
- OXTR (oxytocin receptor)
- PADI2 (peptidyl arginine deiminase 2)
- PANX1 (pannexin 1)
- PECAM1 (platelet and endothelial cell adhesion molecule 1)
- POU5F1 (POU class 5 homeobox 1)
- PRNP (prion protein (Kanno blood group))
- PROM1 (prominin 1)
- PTK2 (protein tyrosine kinase 2)
- RAC1 (Rac family small GTPase 1)
- RAD51 (RAD51 recombinase)
- RHOA (ras homolog family member A)
- ROCK1 (Rho associated coiled-coil containing protein kinase 1)
- RUNX2 (RUNX family transcription factor 2)
- SDC4 (syndecan 4)
- SLC1A3 (solute carrier family 1 member 3)
- SOD1 (superoxide dismutase 1)
- SRBD1 (S1 RNA binding domain 1)
- SYNE1 (spectrin repeat containing nuclear envelope protein 1)
- TBK1 (TANK binding kinase 1)
- TBX2 (T-box transcription factor 2)
- TLR2 (toll like receptor 2)
- TLR4 (toll like receptor 4)
- TNNC1 (troponin C1, slow skeletal and cardiac type)
- TOP2A (DNA topoisomerase II alpha)
- TTN (titin)
- UCP1 (uncoupling protein 1)
- VAV2 (vav guanine nucleotide exchange factor 2)
- VAV3 (vav guanine nucleotide exchange factor 3)
- VEGFA (vascular endothelial growth factor A)
- VWF (von Willebrand factor)
- WASF2 (WASP family member 2)
- WDR36 (WD repeat domain 36)
